WBP1 (Homo sapiens): relations recorded in MSigDB transcription factor motif sets

WBP1 has its expression controlled by CEBPD; LEF1; MAZ; NKX2-1; PAX2; PAX4; POU1F1; RUNX1.